# GATA3 (GATA binding protein 3)

Organism: Homo sapiens
Source: ChEA3 tissue library, endocrine glands
Content: genes co-expressed with the factor in samples of this tissue

Co-expressed genes (300):
PAX1 PVALB GREM2 VMO1 FOXL2 CASR KIF13B IPMK MSX2 CRACD PLAT PTN PCDHAC2 EPHA7 SGK1 TINF2 PCDHAC1 TM4SF5 CADM4 RNF217 ADAM23 DCAF12L2 MAFB SIX1 CHRNA4
OSGIN2 RAPGEF5 SMKR1 PTPN23 PPM1H MYO5A CD109 CXCL16 BSPRY CISD1 SLC7A8 DSC2 FBLN1 PRLR RTN1 FGF19 SYCP2L NCKIPSD RAB11FIP5 KANSL1L FAM107B PLCL1 ENPEP TDRKH EMX1
TNFSF10 DSG2 KL HMGXB3 DENND1C SEPTIN5 GCM2 EFNB3 CCDC86 DIRAS1 PLP1 LYNX1 ZNF664 RALB NLRP5 LRRC61 FMN2 SCAMP5 LGI2 EPN3 PACS1 SLC17A5 RAB6D YPEL2 FILIP1L
SV2A SLC36A1 EZR ANKRD34B EPOP ALOX12B SOCS2 MCC DNAH11 GCNT1 HSPB8 FAM25C HCG4P3 ESRRG SYK LRP10 ACSL3 TPSP2 B4GALNT4 EPB41L3 MORN5 STK38L PIK3C2G RP11-1223D19.5 HCAR1
ARF3 GLTPD2 EPGN RAB19 RTKN KLF17P2 CLIC6 GIGYF2 RLN1 SPATA17 RAB6C ETS2 H1-0 PLA1A PRKCG AC006994.3 SLC7A7 SLC4A2 GPR162 GPR160 ANXA7 BX842568.1 NUCB2 PLA2G4A MT-ATP8
NDRG1 S100A11 ATP7B DMRT2 SPTB ROR1 DCTN1 ADGRG2 ENTREP2 SPOCK3 ESPN COL26A1 ELOVL2 RAB15 ACVR1B RCAN1 ACTN4 C10orf71 DMRT3 CFAP95 DOP1B MYO6 PGCKA1 ARHGEF37 CGN
TNFRSF18 MYO1D MAGEE1 LRRFIP1 CD59 B4GALNT3 FRMPD4 ATP5PBP5 PGM5P4 KCNJ13 ZBED10P ZMYND15 TJP2 TMEM61 DMTN COBL SLC9D1 TBC1D1 SLC9A2 SREBF2 MICOS10-NBL1 OTUD1 MAP7 PRR18 ABLIM3
RAB17 EEIG1 BX842568.2 ZBTB45P2 CHGA RP11-407N17.3 LOC102723475 KLHDC7B GAD1 ARHGAP44 ITGAV MGAT4A NLGN4X SYNGR3 SCRN1 PCDHA13 CRIM1 TNFRSF21 FAM171A1 SGPP2 IL4R EIF2AK1 ID2 SELENOI N4BP3
NEXMIF FUCA2 TMEM127 GUCY1B1 IL17RD PHC1P1 AC004381.6 NUCB1 CNNM3 MICALL1 ABCG4 CLIP1 CHDH PDE4A YPEL5 RP1-128M12.3 KCND2 ATP6AP2 ROR2 HSFX1 KIF5B CA11 FLRT3 DAXX EMILIN2
NXPE2 PTMS PPY INPP1 PLCB1 ITGA2 PPP1R26 RP11-1134I14.4 PDLIM1 ACTR1B ARL6 RHOV CD4 AKR1C3 OSTF1 GMIP KIF3B HMGA1P8 SEPTIN3 IRX3 PGLYRP3 VDR PCDHGB2 WWP1 FAM110A
TMEM185B SELL ANO6 EPSTI1 FAM131B TMEM72 ALDH3B2 VN1R107P SYT12 MPP2 PYGO1 KCNJ16 AC013461.1 LACC1 DHRS7 TSSK5P STXBP5 TRIM47 PLA2G3 GAREM2 BCL2L2 UPK3A DENR CLEC2L CTD-2547E10.3
PRSS22 TNK1 MBP TNIP1 FBXO2 PRDM4 CLTRN GOLGA8T RP11-761B3.1 NPY4R2 KIAA1549L CANT1 MSS51 TEAD2 PDGFB RP11-651K21.1 STEAP3 TTC22 TOM1L1 POU2F3 XXBAC-BPG248L24.10 CRB3 SIGLEC5 SOWAHB CFB
